GO term: L-methionine salvage
Species: Gallus gallus
Database: Gene Ontology annotations
Description: Any process that generates L-methionine from derivatives of it, without de novo synthesis.
Identifier: GO:0071267
Parent terms: is a amino acid salvage; is a L-methionine biosynthetic process
Aspect: biological process
Evidence codes: IBA biological aspect of ancestor; IEA electronic annotation

Genes annotated directly (2):
- BHMT2 (betaine--homocysteine S-methyltransferase 2): involved in, IBA
- MTR (5-methyltetrahydrofolate-homocysteine methyltransferase): involved in, IEA
